# Paget disease of bone

Organism: Mus musculus
Source: Alliance of Genome Resources disease annotations
Evidence codes: IEA electronic annotation; TAS traceable author statement

A bone formation disease that has material basis in hyperactive osteoclast which results in abnormal osteoblast bone formation located in skull, located in pelvis, located in vertebral column, located in set of limbs.

Associated genes (6):
- Optn (optineurin): implicated via orthology, IEA based on OPTN (Hsa)
- Sqstm1 (sequestosome 1): implicated, TAS (Sqstm1<tm1.1Sral>) PMID:21515589; TAS (Sqstm1<tm1Keta>) PMID:29555685 | implicated via orthology, IEA based on SQSTM1 (Hsa), sqstm1 (Dre)
- Inpp5d (inositol polyphosphate-5-phosphatase D): implicated, TAS (Inpp5d<tm1Rkh>) PMID:12161749
- Tnfrsf11a (tumor necrosis factor receptor superfamily, member 11a, NFKB activator): implicated, TAS (Tnfrsf11a<tm1.1Sral>) PMID:33724536 | implicated via orthology, IEA based on TNFRSF11A (Hsa)
- Vcp (valosin containing protein): implicated via orthology, IEA based on VCP (Hsa)
- Tnfrsf11b (tumor necrosis factor receptor superfamily, member 11b (osteoprotegerin)): implicated via orthology, IEA based on TNFRSF11B (Hsa)

Shown not to apply (1):
- Sqstm1 : not implicated, TAS (Sqstm1<tm1Jjw>) PMID:18765443

Further genes annotated to more specific terms (12):
Anxa11, Egf, Hnrnpa1, Hnrnpa2b1, Hnrnpa3, Hnrnpab, Msi1, Msi2, Pfn1, Psmc5, Tnf, Zfp687

Identifier: DOID:5408
Synonyms: osseous Paget's disease; osteitis deformans; Paget's bone disease; Paget's disease of bone; Paget disease, bone; Paget disease of bone, familial
Parent terms: is a hyperostosis
Child terms with annotated genes: inclusion body myopathy with Paget disease of bone and frontotemporal dementia (11); Paget disease of bone 7 (1); Paget disease of bone 2 (1); Paget disease of bone 3 (1); Paget disease of bone 5 (1); Paget disease of bone 6 (1)
